os9
Homo sapiens, Harmonizome dataset GeneRIF Biological Term Annotations

osteosarcoma amplified 9, endoplasmic reticulum lectin. This gene encodes a protein that is highly expressed in osteosarcomas. This protein binds to the hypoxia-inducible factor 1 (HIF-1), a key regulator of the hypoxic response and angiogenesis, and promotes the degradation of one of its subunits. Alternate transcriptional splice variants, encoding different isoforms, have been characterized. [provided by RefSeq, Jul 2008] (NCBI Entrez Gene Database, 10956)

Set type: biological term
Association: gene-biological term associations from literature-supported statements describing functions of genes
Measurement: association by literature curation

Genes (11):
BSG DCST2 DCSTAMP ERLEC1 HIF1A HSP90B1 OS9 SEL1L SYVN1 TRPV4 XBP1
